Gene set: Selenocysteine synthesis
Species: Homo sapiens
Database: Harmonizome dataset Reactome Pathways 2024
Link: https://reactome.org/PathwayBrowser/#/R-HSA-2408557
Set type: pathway
Association: protein-pathway associations from curated pathways
Measurement: association by literature curation

Genes (94):
- RPS23 (ribosomal protein S23)
- RPL18 (ribosomal protein L18)
- RPL36A (ribosomal protein L36a)
- RPS26 (ribosomal protein S26)
- RPL7A (ribosomal protein L7a)
- RPL9 (ribosomal protein L9)
- RPS6 (ribosomal protein S6)
- RPS7 (ribosomal protein S7)
- RPL17 (ribosomal protein L17)
- RPS16 (ribosomal protein S16)
- RPL26 (ribosomal protein L26)
- RPS3A (ribosomal protein S3A)
- RPL38 (ribosomal protein L38)
- RPS24 (ribosomal protein S24)
- RPL27A (ribosomal protein L27a)
- RPL27 (ribosomal protein L27)
- RPL7 (ribosomal protein L7)
- RPL28 (ribosomal protein L28)
- RPS29 (ribosomal protein S29)
- RPL3 (ribosomal protein L3)
- RPL12 (ribosomal protein L12)
- RPL13A (ribosomal protein L13a)
- RPL36AL (ribosomal protein L36a like)
- RPL21 (ribosomal protein L21)
- RPL31 (ribosomal protein L31)
- RPL35A (ribosomal protein L35a)
- RPS8 (ribosomal protein S8)
- RPS28 (ribosomal protein S28)
- RPL3L (ribosomal protein L3 like)
- RPL19 (ribosomal protein L19)
- RPL18A (ribosomal protein L18a)
- RPS15A (ribosomal protein S15a)
- RPL4 (ribosomal protein L4)
- RPL34 (ribosomal protein L34)
- RPL29 (ribosomal protein L29)
- RPL35 (ribosomal protein L35)
- RPS5 (ribosomal protein S5)
- RPL39L (ribosomal protein L39 like)
- RPS4X (ribosomal protein S4 X-linked)
- RPL10 (ribosomal protein L10)
- SEPSECS (Sep (O-phosphoserine) tRNA:Sec (selenocysteine) tRNA synthase)
- RPS19 (ribosomal protein S19)
- RPS21 (ribosomal protein S21)
- SECISBP2 (SECIS binding protein 2)
- RPS4Y1 (ribosomal protein S4 Y-linked 1)
- RPL26L1 (ribosomal protein L26 like 1)
- RPS13 (ribosomal protein S13)
- RPL32 (ribosomal protein L32)
- RPS20 (ribosomal protein S20)
- RPL5 (ribosomal protein L5)
- RPL41 (ribosomal protein L41)
- RPL37A (ribosomal protein L37a)
- PSTK (phosphoseryl-tRNA kinase)
- RPL13 (ribosomal protein L13)
- RPL8 (ribosomal protein L8)
- RPS15 (ribosomal protein S15)
- UBA52 (ubiquitin A-52 residue ribosomal protein fusion product 1)
- RPL37 (ribosomal protein L37)
- RPL22 (ribosomal protein L22)
- RPLP0 (ribosomal protein lateral stalk subunit P0)
- EEFSEC (eukaryotic elongation factor, selenocysteine-tRNA specific)
- RPS27 (ribosomal protein S27)
- SEPHS2 (selenophosphate synthetase 2)
- RPS3 (ribosomal protein S3)
- RPS27A (ribosomal protein S27a)
- RPL24 (ribosomal protein L24)
- RPL36 (ribosomal protein L36)
- RPS17 (ribosomal protein S17)
- RPL39 (ribosomal protein L39)
- SARS1 (seryl-tRNA synthetase 1)
- RPS14 (ribosomal protein S14)
- RPL6 (ribosomal protein L6)
- RPLP2 (ribosomal protein lateral stalk subunit P2)
- RPS9 (ribosomal protein S9)
- RPL22L1 (ribosomal protein L22 like 1)
- RPS18 (ribosomal protein S18)
- RPL11 (ribosomal protein L11)
- RPL15 (ribosomal protein L15)
- RPL14 (ribosomal protein L14)
- RPS11 (ribosomal protein S11)
- RPS25 (ribosomal protein S25)
- RPS10 (ribosomal protein S10)
- FAU (FAU ubiquitin like and ribosomal protein S30 fusion)
- RPL10A (ribosomal protein L10a)
- RPS4Y2 (ribosomal protein S4 Y-linked 2)
- RPS12 (ribosomal protein S12)
- RPSA (ribosomal protein SA)
- RPL30 (ribosomal protein L30)
- RPS2 (ribosomal protein S2)
- RPLP1 (ribosomal protein lateral stalk subunit P1)
- RPL23 (ribosomal protein L23)
- RPS27L (ribosomal protein S27 like)
- RPL10L (ribosomal protein L10 like)
- RPL23A (ribosomal protein L23a)
